Gene set: SREBP1A 2 UP SCAP DEP
Species: Homo sapiens
Database: SignatureDB (Staudt laboratory)

Genes (33):
- AACS
- ACACA
- ACLY
- ACSS2
- AKAP9
- ALDOC
- CYB5B
- DHCR7
- ELOVL6
- FASN
- FDFT1
- FDPS
- HMGCR
- HMGCS1
- HSD17B7
- IDI1
- INSIG1
- LDLR
- LSS
- ME1
- MID1IP1
- MVD
- NSDHL
- PCSK9
- PMVK
- RDH11
- MSMO1
- SC5D
- SQLE
- SREBF1
- STARD4
- TM7SF2
- TMEM97
